Organism: Homo sapiens
Source: Harmonizome dataset CORUM Protein Complexes
Set type: protein complex
Association: protein-protein complex associations from curated complexes
Measurement: association by literature curation

Genes (7):
- KSR1 (kinase suppressor of ras 1)
- MAPK1 (mitogen-activated protein kinase 1)
- YWHAB (tyrosine 3-monooxygenase/tryptophan 5-monooxygenase activation protein beta)
- YWHAE (tyrosine 3-monooxygenase/tryptophan 5-monooxygenase activation protein epsilon)
- YWHAG (tyrosine 3-monooxygenase/tryptophan 5-monooxygenase activation protein gamma)
- YWHAH (tyrosine 3-monooxygenase/tryptophan 5-monooxygenase activation protein eta)
- YWHAQ (tyrosine 3-monooxygenase/tryptophan 5-monooxygenase activation protein theta)

Gene set: Ksr1 complex (Ksr1, Mek, 14-3-3, Mapk), EGF stimulated
Link: http://mips.helmholtz-muenchen.de/genre/proj/corum/complexdetails.html?id=5909
